# Ogt

Organism: Mus musculus
Source: miEAA, NPInter mature

microRNAs (7):
mmu-miR-710, mmu-miR-694, mmu-miR-188-3p, mmu-miR-677-5p, mmu-miR-1187, mmu-miR-875-3p, mmu-miR-186-3p
